GO term: GMP salvage
Species: Pseudomonas aeruginosa PAO1
Database: Gene Ontology annotations
Description: Any process which produces guanosine monophosphate from derivatives of it, without de novo synthesis.
Identifier: GO:0032263
Parent terms: is a GMP biosynthetic process; is a purine ribonucleotide salvage
Aspect: biological process
Evidence codes: IBA biological aspect of ancestor

Genes annotated directly (1):
- PA4645 (hypoxanthine-guanine phosphoribosyltransferase): involved in, IBA
